regulation of dauer larval development (GO:0061065)
Caenorhabditis elegans, WormEnrichr library GO Biological Process AutoRIF Predicted zscore

Set type: genes predicted for the term from their co-expression with genes already linked to it

Genes (200):
aat-5, abts-3, acy-1, aex-3, arcp-1, atgp-1, atln-2, B0198.3, bam-2, bug-1, C26D10.6, C29H12.6, cab-1, cal-4, camt-1, ccb-1, cdka-1, cest-19, cfi-1, cha-1, che-12, ckk-1, ckr-2, clip-1, cmk-1,
cpna-5, ctbp-1, daf-5, dep-1, dgk-1, dgk-3, dgk-5, DH11.5, dlk-1, dmsr-1, dmsr-8, dop-2, dop-5, dyc-1, egl-10, egl-19, egl-2, egl-8, exc-5, exc-7, exp-2, F10E7.9, F20D6.8, F21D12.3, F26F12.3,
F28E10.1, F32B5.7, F33G12.6, F54E4.3, F54G2.1, fmil-1, frm-3, frm-8, gar-2, gbb-1, gfrl-1, gpa-7, gpcp-1, H01G02.3, H10E21.5, H11E01.3, hda-4, hif-1, hlh-30, ida-1, ilcr-1, inx-1, jip-1, jnk-1, jph-1,
K02A6.3, K05F1.6, K09F5.6, kcnl-1, kin-1, kin-2, kin-29, klp-4, lad-2, ldb-1, lev-10, lgc-39, lin-14, lin-59, M02E1.1, M03C11.1, madd-2, madd-4, mapk-15, marc-5, mec-1, mef-2, mfsd-6, mig-39, miz-1,
mpz-1, nca-2, ncx-4, ndrr-2, nep-11, nep-21, nep-26, nhr-1, nhr-3, nhr-40, nlg-1, nlp-14, nlp-8, nlr-1, nrsn-1, nrx-1, nssp-70, olrn-1, pde-1, pde-3, pde-4, pdfr-1, pef-1, pghm-1, pitp-1,
plc-1, plx-2, ptl-1, ptp-1, ptp-3, ptr-5, qui-1, rab-3, rbf-1, rgs-6, rhgf-1, rig-3, rpy-1, sad-1, seb-3, sem-4, shl-1, shn-1, sipa-1, slo-1, sma-9, snt-4, sol-1, spv-1, sup-37,
svh-5, syd-1, syg-1, T12A7.2, T13H5.1, T28D6.4, tag-180, tax-6, tmc-1, tom-1, tpa-1, trk-1, twk-2, unc-1, unc-10, unc-103, unc-104, unc-13, unc-14, unc-18, unc-2, unc-36, unc-41, unc-43, unc-44,
unc-49, unc-53, unc-64, unc-7, unc-70, unc-73, unc-77, unc-79, unc-80, unc-9, VM106R.1, W03G11.4, W05H12.1, W06H8.6, Y43F8C.3, Y47A7.2, Y54G2A.26, Y64G10A.7, Y73F8A.5, Y9C2UA.1, zag-1, ZC581.9, zfh-2, ZK265.7, ZK287.1
